Relations of Homo sapiens KRTAP17-1 in MSigDB transcription factor motif sets, through Pathway Commons

KRTAP17-1 has its expression controlled by FOXF2; FOXI1; FOXJ1; FOXQ1; LEF1; MEIS1; MYB; PAX2; PAX4.